embryonic digit morphogenesis
Homo sapiens, miEAA, miRPathDB GO Biological process mature

microRNAs (10):
hsa-miR-140-5p hsa-miR-144-3p hsa-miR-200c-3p hsa-miR-205-5p hsa-miR-206 hsa-miR-214-3p hsa-miR-22-3p hsa-miR-34a-3p hsa-miR-451a hsa-miR-8062
